Organism: Homo sapiens
Source: Harmonizome dataset GO Biological Process Annotations 2023
Set type: biological process
Association: gene-biological process associations from curated gene annotations
Measurement: association by literature curation

Genes (15):
CHD3, CHD4, DKK1, ESRP1, FGF2, GATAD2A, GATAD2B, HDAC1, HDAC2, MBD3, MTA1, MTA2, MTA3, RBBP4, RBBP7

Gene list: regulation of cell fate specification
Any process that mediates the adoption of a specific fate by a cell. (Gene Ontology, GO_0042659)
Link: http://amigo.geneontology.org/amigo/term/GO_0042659
